Organism: Rattus norvegicus
Source: Gene Ontology annotations
Aspect: biological process
Evidence codes: IBA biological aspect of ancestor; IEA electronic annotation; ISO sequence orthology

Genes annotated directly (4):
- Casp4 (caspase 4): involved in, ISO
- Gsdmd (gasdermin D): involved in, ISO
- Ninj1 (ninjurin 1): involved in, IBA; IEA; ISO
- Gsdme (gasdermin E): involved in, IBA; ISO

Further genes annotated to more specific terms (1):
Gzma

GO term: pyroptotic cell death
A inflammatory cell death process associated with the generation of pyrogenic mediators that result from the activation of gasdermins.
Identifier: GO:0141201
Parent terms: is a programmed cell death; is a pyroptotic inflammatory response
Child terms with annotated genes: cytotoxic T cell pyroptotic cell death (1)
